Transcription factor: ZNF671 (zinc finger protein 671)
Species: Homo sapiens
Database: ChEA3 tissue library, circulatory
Content: genes co-expressed with the factor in samples of this tissue

Co-expressed genes (300):
OBSL1, DIP2C, KANK2, ZNF132, ETFDH, CCDC8, DOP1A, PLPP7, PDZRN3, TLN2, MEIS2, LARGE1, CSPG4P11, CDC14B, ZNF491, KIDINS220, FGGY, PTPRS, ZNF549, ANK2, ELOBP4, STAT2, SPEG, TRAK2, KLHDC2,
CDHR5, EXOC6B, DCAF6, OR13E1P, ZNF418, BMPR1A, ZBTB47, RP11-822E23.6, HEMK2, ZNF106, GPRASP2, LMO7, PSD3, BBS9, PRKG1, GPR79P, UBR3, THBS2, CRY2, TCP11L2, AUH, KIAA1614, MARK3, VWA8, KLC1,
PDGFRB, PLCL1, LAMA2, SLC34A3, ZFP28, SLC27A1, ERCC6, SOCS5, PKD2, FAT1, SUMF1, ENPP7P12, SLC25A27, CFL1P3, KDM4C, DPYD, AOPEP, TRPM7, PPFIA4, ZNF417, CACNA1H, TRIM2, RP11-403I13.4, CNST, IFT172,
LRP1, THNSL2, NKIRAS1, ADCY6, COL6A3, SEMA5A, VPS8, RASAL2, ARHGEF25, PARD3, INVS, ADCY9, DYRK2, HEMK1, ZNF343, FRRS1, PRICKLE2, SOCS7, SLC25A46, TRIM23, RP11-60E8.4, PLEKHG6, ARHGEF10L, PAM, ZNF772,
ZNF586, AC003989.4, MKRN5P, WDR7, SMLR1, ABCC5, MRAS, HMCN1, TNS1, DST, UBR2, PRCD, PKD1, SETD7, RP11-603K19.1, SERINC1, FRS2, RPS3P2, ZNF334, GUSBP9, DNM1P51, ZNF587B, OR2C3, TTC23, KRT17P7,
PRDM16, SDHAP1, SYT2, RP11-169K17.2, ARMH4, TSC1, CAMK2D, CARS2, PPP1R3C, RP11-648L3.1, ZKSCAN7, ZNF558, USH2A, DENND5A, AF121897.4, TAS1R3, SPG11, CDH11, RP11-586E1.1, ZNF460, RP11-368J21.4, IRS1, CPED1, RPS6KC1, LINC00933,
CYP2U1, ABCA8, TBC1D19, RAB5CP1, NCOA2, ACOX2, RIMKLBP2, RP11-1236K1.8, CRYAB, PCDHGB3, CSPG4P10, CYBRD1, GATA6, AC006994.1, RXFP4, RP11-231C14.6, AP004289.1, TWIST1, STMN4, CLCP1, ZRANB1, EPS8, RP11-458D21.5, ZNF160, AC003989.3,
NAA11, PKD1L2, CUL4A, PALM2AKAP2, EPM2A, RIMS4, MTURN, ARHGEF40, ENAH, SNX33, PTPN20, FAN1, EIF2AK3, RP11-18B3.2, RYK, SYNE1, PCDHGB9P, ADAM20, DIRAS1, KCTD18, SARM1, ARMC3, HSPA12A, PGM5, ZNF441,
PPIEL, RP11-108M11.3, DDR2, WIPI1, MXI1, PTGDS, RIMBP3, SPTBN4, ZNF528, PDGFRA, IGIP, PCBP3, THAP12P9, CACNA1C, RP3-525L6.2, BEND6, RP11-176H8.1, SLC9D1, HMGB3P9, EGF, NTN3, NEXN, ADAMTS15, FBN1, ENPP7P1,
CCDC127, TXNDC15, ITGA7, SGCA, SNX29, RP11-49K24.9, CYP2A7, DMXL1, STXBP5, NMNAT3, C3orf18, HIF1AN, LBH, SLC35F5, ZNF433, UST, NOTCH2, PCDHGB1, HK1, AC005086.3, ARHGAP10, HSDL2, EPHX2, NMNAT1, GRIA3,
RP11-701H24.9, PDE4DIP, RPL7L1P9, SLC2A5, TBCK, PDZD9, TENT5A, TNNT3, RP11-491H9.3, YBX2, PNMA8B, CIMAP1A, WI2-1896O14.1, ESYT2, SPRED1, ADAMTSL4, RPL4P6, JMY, SLC1A6, MYLK, PHB1P12, TRPM3, NPIPA1, CH17-472G23.4, IGF2R,
ZNF134, RP11-452D2.2, ZNF814, ATP8A2P2, ZNF470, UBXN8, ZNF337, RGL3, RETREG1, KRT8P44, RP11-216N14.7, CDK14, NFASC, HHIPL1, AFG1L, PLXNA1, RP11-439M15.1, AOX1, PAMR1, LONP2, KRT8P46, DNM1P47, RP11-152F13.13, RP11-212D19.5, SH3YL1
